Organism: Homo sapiens
Source: GenCC gene-disease validity submissions

Genes (1):
- PRODH2 (proline dehydrogenase 2): limited (autosomal recessive, ClinGen) PMID:7083820 PMID:27139199; limited (autosomal recessive, PanelApp Australia) PMID:27139199

Disease: hydroxyprolinemia
Identifier: MONDO:0009374
